Organism: Caenorhabditis elegans
Source: WormEnrichr library GO Biological Process 2018
Set type: genes annotated to a Gene Ontology biological process

Genes (35):
- abcf-3 (ABC transporter domain-containing protein)
- ced-9 (Apoptosis regulator ced-9)
- ces-1 (C2H2-type domain-containing protein)
- ces-2 (Transcription factor ces-2)
- chk-2 (Serine/threonine-protein kinase chk-2)
- chkr-2 (non-specific serine/threonine protein kinase)
- cmd-1 (Calmodulin;EF-hand domain-containing protein)
- cyn-2 (Peptidyl-prolyl cis-trans isomerase 2)
- cyn-8 (Peptidyl-prolyl cis-trans isomerase 8)
- cyn-9 (Peptidyl-prolyl cis-trans isomerase 9)
- daf-7 (Dauer larva development regulatory growth factor daf-7)
- dbl-1 (Protein dbl-1)
- dct-1 (NIP3 homolog)
- deg-3 (Acetylcholine receptor subunit alpha-type deg-3)
- dnj-10 (DnaJ homolog dnj-10)
- dnj-18 (J domain-containing protein)
- egl-1 (Programmed cell death activator egl-1)
- gcn-1 (TOG domain-containing protein)
- hlh-2 (Helix-loop-helix protein hlh-2)
- hlh-3 (Helix-loop-helix protein 3)
- lin-29 (C2H2-type domain-containing protein;Zinc finger transcription factor lin-29)
- pink-1 (Serine/threonine-protein kinase pink-1, mitochondrial)
- spe-5 (V-type proton ATPase subunit B 2)
- T22F3.12 (Peptidyl-prolyl cis-trans isomerase)
- tank-1 (Poly)
- tig-2 (TGF-beta family profile domain-containing protein)
- tig-3 (TGF-beta family profile domain-containing protein)
- unc-129 (BMP-like protein unc-129)
- unc-32 (V-type proton ATPase 116 kDa subunit a 1)
- unc-68 (Ryanodine receptor)
- vha-10 (putative V-type proton ATPase subunit G)
- vha-12 (V-type proton ATPase subunit B 1)
- vha-2 (V-type proton ATPase 16 kDa proteolipid subunit c 3)
- wrn-1 (ATP-dependent helicase wrn-1)
- zyg-8 (Serine/threonine-protein kinase zyg-8)

Gene set: regulation of programmed cell death (GO:0043067)
